Organism: Mus musculus
Source: Mouse Genome Informatics, Mammalian Phenotype annotations of single-gene genotypes

Genes whose perturbation gives this phenotype (10):
- Esr1 (estrogen receptor 1 (alpha)): Esr1<tm1Ksk>/Esr1<tm1Ksk> PMID:9171231
- Pax8 (paired box 8): Pax8<tm1Pgr>/Pax8<tm1Pgr> PMID:17210747
- Npc1 (NPC intracellular cholesterol transporter 1): Npc1<m1N>/Npc1<m1N> PMID:15105438
- Gsx1 (GS homeobox 1): Gsx1<tm1Ssp>/Gsx1<tm1Ssp> PMID:8631293
- Prl (prolactin): Prl<tm1Hmn>/Prl<tm1Hmn> PMID:9384572
- Cga (glycoprotein hormones, alpha subunit): Cga<tm1Sac>/Cga<tm1Sac> PMID:7544315
- Cdk4 (cyclin dependent kinase 4): Cdk4<tm1Kiyo>/Cdk4<tm1Kiyo> PMID:16730350
- Slc6a3 (solute carrier family 6 (neurotransmitter transporter, dopamine), member 3): Slc6a3<tm1Mca>/Slc6a3<tm1Mca> PMID:9247269
- Gal (galanin and GMAP prepropeptide): Gal<tm1Wyn>/Gal<tm1Wyn> PMID:9770544
- Lhx3 (LIM homeobox protein 3): Lhx3<tm1.1Sjr>/Lhx3<tm1.1Sjr> PMID:21149718

Further genes annotated to more specific terms (4):
Cacna2d2, Gh, Pou1f1, tb

Phenotype: decreased lactotroph cell number
reduced number of the acidophilic cells of the anterior pituitary that produce prolactin
Identifier: MP:0008332
Synonyms: decreased epsilon-acidophil number; decreased lactotrope number; decreased lactotropic cell number; decreased mammotrope number; decreased mammotroph number; decreased mammotrophic cell number
Parent terms: is a abnormal lactotroph morphology
Child terms with annotated genes: absent lactotrophs (6)
